microRNA set: GGUUGAA
Species: Mus musculus
Database: miEAA, miRBase Seed family mature

microRNAs (1):
mmu-miR-7232-3p
